positive regulation of cholesterol metabolic process (GO:0090205)
Homo sapiens, miEAA, GO Annotations indirect mature

microRNAs (40):
- hsa-miR-124-3p
- hsa-miR-1289
- hsa-miR-1305
- hsa-miR-133a-3p
- hsa-miR-135a-5p
- hsa-miR-135b-5p
- hsa-miR-181d-3p
- hsa-miR-1908-5p
- hsa-miR-197-3p
- hsa-miR-199a-3p
- hsa-miR-199a-5p
- hsa-miR-20b-3p
- hsa-miR-218-5p
- hsa-miR-2682-3p
- hsa-miR-3135b
- hsa-miR-3137
- hsa-miR-3152-5p
- hsa-miR-3158-5p
- hsa-miR-3179
- hsa-miR-3198
- hsa-miR-3202
- hsa-miR-3663-3p
- hsa-miR-4294
- hsa-miR-4309
- hsa-miR-431-5p
- hsa-miR-4740-3p
- hsa-miR-4747-5p
- hsa-miR-4774-3p
- hsa-miR-5196-5p
- hsa-miR-558
- hsa-miR-615-3p
- hsa-miR-627-3p
- hsa-miR-6722-5p
- hsa-miR-6781-3p
- hsa-miR-6836-3p
- hsa-miR-6869-5p
- hsa-miR-6882-5p
- hsa-miR-9-5p
- hsa-miR-924
- hsa-miR-92a-3p
